Organism: Homo sapiens
Source: Harmonizome dataset COSMIC Cell Line Gene CNV Profiles
Set type: cell line
Association: gene-cell line associations by copy number variation of gene across cell lines
Measurement: copy number variation by microarray

High copy number (15):
POU2AF1, BTG4, POU2AF2, HOATZ, ALG9, PPP2R1B, MIR34B, MIR34C, LAYN, LOC100132078, MIR4693, SIK2, MIR4491, DDI1, PDGFD

Low copy number (1):
KRTAP9-6

Set: KARPAS-422
Human B cell lymphoma cell line; established from the pleural effusion of a 73-year-old woman with B cell non-Hodgkin lymphoma (intraabdominal, diffuse large cell lymphoma, refractory, terminal) in 1987. (BRENDA Tissue and Enzyme Source Ontology, BTO_0004981)
